# vulval muscle, type 2

Organism: Caenorhabditis elegans
Source: WormBase anatomy annotations
Further genes annotated only to more specific terms: 380

one type of vulval muscle.

Genes expressed here (5):
- arg-1 (Delta-like protein): WBPaper00044842
- elt-1 (GATA-type domain-containing protein;Transcription factor elt-1): WBPaper00042315
- hlh-8 (Twist-related protein): WBPaper00041419
- kcnl-1 (Calmodulin-binding domain-containing protein): WBPaper00061002
- ser-4 (G-protein coupled receptors family 1 profile domain-containing protein): WBPaper00041535; WBPaper00054725

Genes expressed here: WBPaper00042187 (4):
- lin-12 (lin-12/Notch intracellular domain)
- madd-2 (E3 ubiquitin-protein ligase TRIM9)
- unc-103 (Cyclic nucleotide-binding domain-containing protein;Potassium voltage-gated channel unc-103)
- unc-40 (Netrin receptor unc-40)

Identifier: WBbt:0006918
Parent terms: is a vulval muscle
Child terms with annotated genes: vm2 (382); vm2 (4); vm2 (4); vm2 (4)
